# Ppp2r2a

Organism: Mus musculus
Source: miEAA, miRTarBase mature

microRNAs (1):
mmu-miR-19b-3p
